Disease: Diabetes Mellitus
Species: Homo sapiens
Database: DisGeNET, all sources
UMLS: C0011849
Class: Disease or Syndrome

Score 0.3 or more (40):
INS, PPARG, CP, RAC1, APPL1, EIF2S3, CAT, FN1, IRS1, LEPR, MT-ATP6, POMC, PON1, PTGS2, SOD1, NR1I2, ADIPOQ, SIRT1, AOC3, IL2RA, PAX6, CYBB, NR1I3, MAP3K5, MT2A,
NCF1, CPT1A, ALPK1, MAFA, KIF1A, THBS2, ADRB1, GAD1, GLP1R, KIF5B, SERPINE1, PPARA, NR0B2, CLOCK, ZFP57

Score 0.1 to 0.3 (436):
PTEN, BMAL1, ABCG2, ICA1, PROM1, LRP1, SLC22A12, APOE, AQP1, AQP4, ASIP, CASR, CDKN2A, CFTR, F7, FXN, GCK, GCKR, HFE, HLA-DQB1, HLA-DRB1, HNF4A, IGF1R, IL6, INSR,
PDX1, KCNJ11, LMNA, LPA, PAX4, SRD5A2, STAT3, ABCC8, HNF1A, HNF1B, TCF7L2, TP53, UMOD, WFS1, SLC19A2, PTPN22, IFIH1, FTO, GLIS3, FOXP3, HAMP, APOA5, ATM, CDKN2B-AS1, BRCA1,
HLA-B, MT-CO2, CISD2, BMP2, CAV1, GATA6, LIPC, SPINK1, CUBN, PNPLA2, ARG1, GATA3, GJA1, MT-TL1, PRKAR1A, DNAJC3, WRN, CNBP, DNM1L, MLXIPL, SLC25A4, AIRE, ZFHX3, BLK, ELN,
ITPR3, KRAS, LIPE, PLIN1, TERT, BSCL2, IER3IP1, BRCA2, C2, CPS1, FOXC2, FOS, GNAS, HBB, SMAD4, MT-CO1, MT-CYB, MT-ND1, MT-ND5, PDE4D, PIK3R1, PRSS1, SLC22A2, TLR1, SLC30A3,
MKKS, HS6ST1, FADS2, AGPAT2, PRKAG2, SLC29A3, DCAF17, PTF1A, NDUFS7, ABCA1, ABO, ADA, ADAR, PARP1, ADRB3, AGER, AGT, AGTR1, AHSG, AKT1, ALB, ALDH2, AKR1B1, APOA1, APOB,
APOC3, APRT, ARSA, ATP2B1, AVP, BBS1, BBS2, BCHE, BDNF, BGLAP, C9, CAD, CASP3, CD34, CD36, CETP, CPA1, CRP, MAPK14, CST3, CCN2, CTLA4, CTNNB1, CYP2C19, CYP21A2,
DAB2, DBP, ACE, DECR1, DKC1, DPP4, ATN1, DSPP, EDN1, CELSR2, EPO, ESR1, FABP4, FGF2, FOXO1, MTOR, KDSR, G6PD, GABPA, GAD2, GATM, GCG, GCGR, GH1, GIP,
GJB3, GLO1, GLUL, FFAR1, GPT, GPX1, GSK3B, GSTM1, HGF, HIF1A, HLA-A, HLA-DQA1, HMGB1, HMOX1, HP, HPN, IAPP, ICAM1, IDE, IFNG, IGF1, IGFBP3, IL1A, IL1B, IL1RN,
IL4, CXCL8, IL10, IL17A, IL18, ITPK1, KCNQ1, LCN2, LDLR, LEP, LGALS3, LHX1, FADS1, LPL, LRP6, MBL2, MC4R, MFAP1, NR3C2, MMP2, MMP9, MPO, MT-TC, MT-CO3, MTHFR,
MT-ND2, MT-ND3, MT-ND6, MTNR1B, MT-TF, MT-TK, MT-TQ, MT-TS1, MT-TS2, MT-TV, MT-TW, NDP, NDUFA1, NDUFA6, NDUFB3, NDUFB9, NDUFB10, NDUFS1, NDUFS2, NDUFS3, NDUFV1, NDUFS4, NDUFS6, NDUFS8, NDUFV2,
NEUROD1, NFATC1, NFE2L2, NGF, NHS, NOS3, NPY, OPA1, TNFRSF11B, PARN, ENPP1, SERPINF1, PEX1, PEX6, PIK3CA, PIK3CB, PIK3CD, PIK3CG, PLCG1, PLG, PMM2, POLD1, POLG, PRKAA1, PRKAA2,
PRKAB1, PRKACA, MAPK1, MAPK8, PRSS2, PTH, PTPN1, MOK, RBP4, REN, RENBP, ROS1, CCL2, CXCL12, SHBG, SI, ST3GAL4, SLC2A1, SLC2A2, SLC2A4, SLC5A1, SLC5A2, SLC34A1, SOD2, SPP1,
TERC, TGFB1, TLR4, TNF, TTPA, UCP1, UCP2, UCP3, VDR, VEGFA, BEST1, TRPV1, XRCC4, HMGA2, PIP5K1B, PDE8B, IRS2, ALDH1A2, ZPR1, MGAM, SELENBP1, BAZ1B, AIP, USP8, KL,
EIF2AK3, GDF15, RAPGEF5, CERT1, RNASEH2A, TXNIP, HPSE, PPARGC1A, TRIM31, CAPN10, POLG2, TREX1, CTRC, PALLD, KAZN, SIK3, ZFYVE26, LEMD3, PLA2G15, TMEFF2, NDUFAF3, SAMHD1, ZBTB20, TINF2, FGF21,
NDUFAF4, CD274, GRHL1, RRM2B, NOX4, NEUROG3, PDE11A, TPRKB, ADIPOR1, NDUFAF1, TIMMDC1, POLK, RTEL1, SEMA5B, CCHCR1, NDUFB11, BCAS3, CDKAL1, SARS2, WRAP53, RCBTB1, CHDH, NOP10, SLC30A10, MAML3,
FOXRED1, ZCCHC8, CARMIL1, NHP2, TMEM126B, ACSS2, ANGPTL8, TWNK, RETN, SHROOM3, SUGP1, ACE2, ELMO2, CDH23, SLC39A8, NDUFAF5, CCDC28B, RNASEH2B, USB1, PALB2, ARMC5, EHMT1, CTC1, NUBPL, PNPLA3,
THSD7B, OR2B2, OR12D3, GPR101, ARL6, RNASEH2C, ACCS, LMNB2, UBXN11, NDUFAF2, UBE2Q2, FOXP2, NLRP3, NDUFA11, GJB4, RBM45, PLEKHH2, HJV, SLC30A8, UBR1, PDILT, PCSK9, WDR72, COPD, OR10A4,
CAVIN1, NSMCE2, GOLGA6A, LINC02694, MIR126, MIR146A, MIR21, ZGLP1, HPN-AS1, LIPC-AS1, LOC102723407

Score below 0.1, mostly text-mined (2326):
ALOX15, CYP2E1, CYP3A4, EGFR, GHR, HMGCR, IFNA1, IFNA13, P2RX7, SST, TAC1, VWF, PDHX, FGF23, ADAMTS13, P2RY12, GPBAR1, ACHE, ADM, AFP, ANGPT1, APP, BCL2, CALCA, CRK,
DMPK, FABP2, GSR, HHEX, HSD11B1, HSPD1, SREBF1, TCF7, TRBV20OR9-2, AIMP2, KLF11, SOCS3, GRAP2, ATP6AP2, AHSA1, IGF2BP2, UTS2, SIRT3, DIANPH, RNF19A, POLDIP2, HPGDS, SOST, INSM2, MALAT1,
ADH1B, KLK3, AR, CCK, CD59, DDIT3, EGR1, F3, GAST, MSTN, GFAP, GSTT1, IGF2, IGFBP2, LAD1, MME, PLAT, PPARD, PYY, PTPN6, PTPRN, REG1A, S100A8, S100B, SELE,
SGK1, TLR2, TNFRSF1B, TRPM2, VCAM1, PLA2G7, APOL1, TNFSF10, APLN, HSPA14, G6PC2, ADIPOR2, RFX6, FFAR4, MIR155, ACR, ANGPT2, ANPEP, AOC2, RUNX2, CEL, NQO1, DMD, FBL, F2,
PTK2B, G6PC1, GNB3, HBA1, FOXA2, HSPA5, IL2, IDO1, CXCL10, KDR, KNG1, LTA, MAP6, MAPT, NFKB1, NOS2, SERPINA5, PDK4, PLXNA2, PRKCB, SCD, SOAT1, SPARC, VEGFC, XBP1,
CXCR4, SOCS1, HDAC3, NTN1, FGF19, AKR1A1, OGA, PADI4, IL22, SIRT6, MIR223, MIR375, CCR2, C20orf181, ACACB, ACTB, ADRB2, AGRP, AMBP, APOA4, ATF4, B2M, BMP7, BTF3P11, TSPO,
ENTPD1, CD68, CCR5, CNR1, CPOX, CTSD, CUX1, CYBA, CYP19A1, DPT, ERBB2, NR3C1, NRG1, HSPA4, HSPB1, HSP90AA1, IGFBP1, INPPL1, ISG20, JAK2, MET, NUCB2, OLR1, P4HB, PAEP,
PCK1, PCK2, PECAM1, PRKCA, MAPK7, PTPRN2, PTX3, S100A1, SORT1, S100A9, CCL5, SFRP5, SREBF2, TFPI, TFRC, THBS1, TIMP1, TNFSF11, PDE5A, BECN1, NAMPT, SORBS1, PSIP1, MMRN1, CLEC16A,
ANGPTL2, SMUG1, SLC17A5, HAVCR1, SIGLEC7, ANGPTL3, APOM, PINK1, DHX40, SPX, CNDP1, TRMT10A, SORCS1, PPARGC1B, JAZF1, IFNL3, BTBD8, GSTK1, MIR132, MIR27A, MIR29A, MIR34A, PERCC1, MTCO2P12, NAT2,
ACP1, GRK2, JAG1, AGTR2, AHR, AKT2, ANXA1, BAX, BRS3, VPS51, CALR, CASP8, CD38, CEACAM5, CECR, CHGA, CLU, CREBBP, CSF2, CSF3, CYP2C9, CYP2J2, CYP11B2, DNMT1, EDNRA,
ERN1, ACSL1, FOXM1, FLNA, NR5A2, GAP43, GAPDH, GFER, GGT1, GIPR, GOT2, GSTP1, HCLS1, HCRT, HK2, HLA-C, MNX1, HMGA1, AGFG1, HSPB2, IARS1, CCN1, IL2RB, TNFRSF9, KLK1,
LGALS1, LOX, LRP2, SMAD2, SMAD3, MGP, MMP1, MMP3, MMP14, NOTCH1, NPPB, NPPC, REG3A, PRKN, PON2, POR, MAPK3, PTPN2, RORC, S100A12, SELP, SLC6A2, SLC9A3, SNCA, STAT5B,
STK11, TCF3, TH, TKT, TM7SF2, TNFRSF1A, TRAF6, TRPC6, TTR, TXN, UCHL1, NPHS2, KMT2D, FZD4, OGT, DEGS1, KHSRP, PEA15, RIPK1, HSPB3, ARTN, PPIG, CARTPT, ABCG1, NOS1AP,
DCAF1, DGCR2, ABCB6, TRIM13, WDHD1, TREH, ATF6, SIRT2, DKK1, NOX1, SETD2, ANGPTL4, ADA2, SELENOS, TRIB3, FN3K, HHIP, NOX5, PPP1R3B, RPAIN, TRIM63, IL33, FBXO32, SLCO6A1, GPR119,
HCAR2, SUMO4, MIR204, LINC01672, MICA, ERVK-18, RN7SL263P, ACACA, ADCY5, ADORA1, ADRA2B, AMPD1, ARR3, ATP2A2, CFB, BGN, CA2, CANX, CAPN1, CASP1, CCKAR, CD86, CD40, CD40LG, CD44,
CDK4, CDKN1C, CHI3L1, CHRM3, CMKLR1, CNTF, COL9A3, COMT, COPA, CPE, CSN2, CTSB, CTSS, CX3CR1, CXADR, CYP2B6, CYP2D6, CYP7A1, DCN, DLD, DYRK1A, EDNRB, ELANE, ELK3, ENO2,
EPHB1, EPHB2, ETV3, FLT1, GNAO1, CFH, HLA-DPB1, HLA-DQB2, HRC, HSPA1A, HSPA1B, IDDM7, IFNAR1, IL6R, IL15, INSRR, ITGAM, ITGB2, KCNMA1, KIR2DL2, LNPEP, MEN1, MIP, MMP8, MT1A,
MYD88, CCN3, NPPA, OGG1, PC, PCSK1, PDCD1, POLA1, PGF, PGM1, SERPINA1, PIN1, PKD1, PLA2G1B, PLA2G2A, PLTP, PPIA, PPID, PPP1R3C, PRL, PROX1, PSMD9, PTHLH, RAF1, RARRES2,
RYR2, CCL4, CCL21, CXCL5, SELL, SELENOP, SLC2A3, SLC6A3, SLC6A4, SLC22A1, SMS, SPG7, SYP, ZEB1, TEK, TFAM, TFE3, TIMP2, TIMP3, TIMP4, TNNI3, TYK2, VIM, ZFP36, MANF,
ST8SIA4, PLA2G6, KAT2B, PER3, CDC123, SOX13, BMS1, KEAP1, ELMO1, SH2B3, PPIF, TUBB4B, FST, CELA3B, CABIN1, DDAH2, DDAH1, CD2AP, DESI1, SGSM3, PSAT1, GAL, GP6, ISYNA1, IL23A,
ARID4B, UBASH3A, TLR9, TET2, SLC52A1, SLC47A1, IMPACT, MEG3, CISD1, SLC2A9, ACKR3, CIP2A, IL21, TRPV4, MUL1, HDAC11, ZC3H12A, SLC2A10, MUC16, PRRT2, C1QTNF5, TRPM6, NRG4, CBLL2, SLC35G1,
MIR143, MIR145, MIR15A, MIR15B, MIR200B, MIR210, MIR217, MIR27B, MIR29B1, MIR29B2, MIR146B, CXADRP1, GGTLC5P, GGTLC3, GGT2P, GGTLC4P, FOXO6, KIR2DS2, PGR-AS1, TNDM1, ADCYAP1, ADD1, ADH1C, ADORA2A, ADORA2B,
ADRA1A, ADRA2A, APLNR, ALAD, ALCAM, ALOX12, ALOX5, ALOX5AP, AMD1, AMD1P2, AMH, ANXA2, ANXA6, XIAP, APOA2, FAS, ARNT, ATF3, ATP2B2, ATP5PF, ATR, BCL2A1, BMP4, BMP6, BMPR2,
BSG, BTC, KLF9, C3, PTTG1IP, CALCR, CAPN2, CASP9, CASQ1, CAV3, CD3E, CD14, CD19, MS4A1, CD80, CD69, CDK5, CDKN2B, CEBPB, CETN1, CTSC, CHAT, COL1A1, COL11A2, COMP,
KLF6, COX8A, CPB1, CRH, CRMP1, CRYZ, CSE1L, CSTA, CTNND1, CTSL, CYP1A1, CYP8B1, CYP27B1, CD55, DDT, DEFB1, DHPS, DIO2, DPYD, DPYS, DUSP1, ECE1, EIF5A, CELA1, EPOR,
ERBB3, ERBB4, ERCC2, EREG, EZH2, F2R, F2RL1, F8, F10, F11, FABP1, FAP, FASN, FBN1, FDPS, FES, FGFR4, FKBP4, FKBP5, FOXO3, FLG, FLII, FMO3, GATA4, GC,
GCH1, CBLIF, GJA3, GK, GCLC, GLRX, GPER1, GPR35, GPR42, GRN, GTF2H1, GUSB, GYPA, GYPB, GYPE, GZMB, HAS2, HDAC2, HLA-DQA2, PRMT1, HSF1, HSPA9, IGFALS, IGFBP7, IL3,
CXCR1, IL13, IMPDH2, IRAK1, ITPR1, JUN, JUND, KCNJ1, KISS1, KRT5, KRT16, LAMC2, LAMP2, LBP, LCK, LETM1, LIF, LIG4, LRP5, LYZ, MAFD2, MAOA, MAS1, MB, MC3R,
MCL1, MDM2, MECP2, MEF2A, MEFV, MIF, MSMB, MST1, MSX2, MVD, MYC, MYH9, NEFL, NFKB2, NFKBIA, NGFR, NIDDM2, NNMT, NOTCH3, NPHS1, SLC11A2, NRF1, OGN, P2RX3, P2RY1,
PAWR, PBX1, PCNT, PCSK2, PCYT1A, PGC, PHB1, SLC25A3, PLAG1, PMP22, PON3, PSPN, PROC, PROS1, PSMA6, PSPH, PTGS1, RAD1, PVR, PVT1, RNASE3, RPS6, RPS6KB1, SALL1, SRL,
CCL11, CCL20, SFTPD, SHC1, SLC5A3, SLC6A8, SLC11A1, SLC18A2, SMPD1, SNAI1, SNAP25, SOX2, SP1, TRIM21, SSTR4, SSTR5, ST2, STAT1, STAT5A, STX4, STXBP1, STXBP3, SULT1A1, SYN2, TACR1,
TAPBP, TAT, TBP, TCF21, TFF3, TG, TGM2, TLR3, TSPAN7, TSPAN8, TMSB4X, TPD52, TPO, NR2C2, TSC2, TTN, TWIST1, UBE2I, UTRN, VDAC1, VGF, WNT1, YY1, YWHAZ, ZMYM2,
AIR, ALMS1, TNDM, NR4A3, SLC7A5, TAM, PLA2G10, DENR, TP63, IDDM17, TNFRSF6B, CES2, ARHGEF7, SQSTM1, WASF1, F2RL3, LPAR2, SLC33A1, MSC, GPR55, S1PR2, KLF4, CD163, GLP2R, COX5A,
AIM2, TBPL1, NPEPPS, BCAR1, HDAC4, NR1H4, CELA3A, TSHZ1, RIDA, KLF2, SEMA3A, NOD1, RACK1, NSA2, HYOU1, PRDX4, CCT2, SCGN, KHDRBS1, CXCR6, NFAT5, TCFL5, LILRB1, SLC22A7, KCNQ1OT1,
BTN2A1, PDAP1, LPIN1, PES1, LPAR3, DAPK2, BACE1, NUP62, PRPF6, TXN2, POC1A, PAMR1, SH2B1, FETUB, FOXD3, INTU, IL17B, TBK1, IL20, ASCC1, SDF4, DCTN4, CYB5R4, TLR7, DTL,
UFM1, GHRL, ERRFI1, TREM2, KRT20, DLL4, TRPM7, ANO1, SOX6, STAP2, KDM3A, PAG1, ZNF395, TRPV5, FAM20C, CAMK1D, JPH3, UBL5, LGR6, BACH2, IGAN1, SRR, CIDEC, NOD2, ABCG8,
COP1, EBF2, SLC52A2, CORO7, VTCN1, LIN28A, COL18A1, SETD7, TXNDC5, MFRP, ANGPTL6, CCDC8, PPP1R15B, UBASH3B, ABCC11, WNT3A, GGTLC1, DNER, DBA2, UCN3, C1QTNF3, SLC26A9, MRGPRX3, MRGPRX4, NOXO1,
TMEM18, GPR151, BPIFA2, PWAR1, C2CD4A, LYPD4, PLB1, CREBRF, SLC16A11, TMPRSS6, OXER1, CRTC2, ZBTB7C, TPCN2, GPRC6A, IL27, FRMD3, MRGPRX1, GPIHBP1, PWAR4, ENHO, TBPL2, C2CD4B, C1QTNF12, LINC01194,
MIR122, MIR130A, MIR140, MIR149, MIR184, MIR199A1, MIR199A2, MIR19A, MIR200C, MIR203A, MIR22, MIR24-1, MIR25, MIR302A, MIR30D, MIR93, MIR17HG, MIAT, VN1R17P, GPR166P, MIR499A, MIR503, MBOAT4, MIR483, MIR486-1,
TMX2-CTNND1, LOC102724197, H3P10, H3P40, A1BG, A2M, SERPINA3, ABL2, ACADSB, ASIC1, ACP5, ACP3, ACVR2B, ADAM10, ADCY3, ADCY8, PLIN2, TLE5, AFM, AGA, AIC, AIF1, ALAS1, ALDH1A1, ABCD2,
ALPI, ALPP, AMY2A, ANG, ANXA5, APC, APCS, APOH, AQP7, AQP9, AREG, ARRB2, STS, SERPINC1, ATIC, RERE, ATP12A, FXYD2, ATP2A1, ATP4A, AVPR1A, AVPR1B, AVPR2, BAAT, BAD,
CCND1, HCN2, BCR, BID, BNIP3L, DST, KLF5, BUB1, C1QBP, C4A, C4B, C5AR1, CA1, CACNA1A, CACNA1E, DDR1, SLC25A20, CALB1, CALM1, CALM2, CALM3, CAPN3, CAPS, CAST, CARS1,
CBLB, CBS, CCKBR, CD1D, CD5L, CD8A, CD27, CD28, CD33, SCARB1, CD47, ADGRE5, CDC42, CDH1, CDH5, CDH11, CDH13, CDK2, CDKN1B, CDKN3, CD52, CEBPA, CENPA, CHIT1, CHRNA4,
CISH, CKM, ERCC8, CLCN7, CLK2, CLPS, CCR1, ACKR2, LTB4R, CMM, CNP, CNR2, COL6A3, CORT, CPB2, CPD, CLDN4, CPT2, CR2, CREB1, ATF2, CREM, CRY1, CS, CSF1,
CSF1R, CSF2RA, CSH1, CSH2, CSK, CTAA1, CTBS, CTF1, CTNS, CTRB1, CTSG, CTSK, CYC1, CYP1A2, CYP2D7, CYP3A5, CYP4A11, CYP24A1, CYP27A1, DAB1, DGKQ, DAPK1, DAPK3, DBH, DCX,
DDOST, DEFA1, DEFA3, DES, DIAPH1, DIH1, DIO3, DLAT, DLX3, SARDH, DMRT1, DNAH8, DNASE1, DNM2, DNMT3A, DOCK3, DSC3, RCAN1, DSG3, HBEGF, DUSP4, DUSP9, TOR1A, E2F1, EBF1,
EDA, S1PR1, EEF2, EFNB2, EGF, EIF2S1, EIF4E, EIF4EBP1, EIF4EBP2, SERPINB1, ELAVL2, ENG, ENO1, ENPEP, EP300, ERCC1, ERG, ESD, ESRRA, ETS1, EXT2, F5, F9, FABP3, FABP5,
FBLN1, FAT1, FBN2, EFEMP1, FBP1, FCGRT, GPC4, FGB, FGF1, FGF13, FGFR1, FGL1, FHL1, FHL2, FLT4, FOLH1, FOLR1, FOLR2, FOSB, FSHMD1A, NR5A1, FUT2, SLC37A4, GALNS, GALNT3,
GAS1, GAS6, GBE1, OPN1MW, GDF2, GDF10, GDNF, GEM, GFPT1, GHRH, GHSR, GJA4, GJA5, GLA, GLI2, GLUD2, GNAT1, GP1BA, CXCR3, UTS2R, MCHR1, GPR39, FFAR2, GPX3, GPX4,
GRIA2, GRIN1, GRIN2A, GRIN2B, GRM2, GRM5, CXCL1, GSN, GSTA4, GTF2H4, GYS1, H1-2, HABP2, HARS1, HBG2, HCRTR1, UBE2K, HLA-DMA, HLA-DMB, HMGCS2, NR4A1, HNF4G, ONECUT1, SLC29A2, HNRNPK,
HOXA3, HOXC4, HPX, HRH1, HES1, HSD3B1, HSD11B2, HSPA2, HSP90AB1, HSPG2, NDST1, HTC2, HTR2A, HTR2C, TNC, IBD2, IBSP, ID1, IDDM3, IDDM4, IDDM11, IFNAR2, IGF2R, IGFBP5, IL1R1,
IL4R, IL6ST, IL7, IL7R, IL9, IL12B, IL15RA, FOXK2, ILF3, ILK, IMPDH1, ING1, ING2, INSL3, INSM1, IRF1, IRF7, ISL1, ITGAX, ITGB7, ITIH1, IVD, JAK1, JUNB, KCNC2,
KCNE1, KCNH2, KCNJ3, KCNJ5, KCNJ6, KCNJ9, KCNN4, KIR2DL3, KIR3DL1, KLKB1, KRT8, KRT18, KTN1, LAMP1, RPSA, LCN1, LCP1, LDHB, LGALS2, LGALS3BP, LGALS4, LOXL2, LRPAP1, LTBR, MXD1,
SMAD1, SMAD7, MAP2, MBNL1, MBP, MC2R, SMCP, ADAM11, DNAJB9, MDH2, MDM4, MEOX2, MFGE8, MGAT2, KITLG, CXCL9, MITF, MLH1, MAP3K9, MAP3K10, MLN, FOXO4, MMP10, MNAT1, MPG,
MPI, MPST, MPZ, MRE11, ABCC1, MTR, MSH3, MT1E, MT1JP, MTM1, MTNR1A, MTTP, MUC1, MUSK, MMUT, MUTYH, MYF6, MYL2, PPP1R12A, NAB2, NAGLU, NUBP1, NBN, NCAM1, NCK1,
NUCLEOLIN, NDN, NFATC3, NFATC4, NFIL3, CAPN10, NINJ1, NNAT, GNE, NME1, NOS1, NOTCH2, NRTN, YBX1, NTS, NTSR1, NUMA1, OAS3, OAT, ODC1, ODF1, ORM1, CLDN11, OXA1L, OXTR,
P2RX4, P2RX5, PA2G4, FURIN, PRDX1, PAM, PAPPA, PAX2, PCBD1, PCDH8, PCMT1, PCNA, PDB1, PDC, PDE7A, PDGFRA, PER1, PF4, PF4V1, ABCB1, SERPINB6, PIM1, PKLR, PKM, PKNOX1,
PLAGL1, PLAUR, PLCB3, PLEK, SERPINF2, PLK1, PLN, PLXNA1, PNOC, PODXL, POU1F1, POU2F1, POU2F2, POU4F1, PPP1R3A, PTPA, PPY, PREP, PRKCD, MAP2K3, MAP2K6, MASP1, PRSS8, PSEN1, PSEN2,
PSMD7, PSMD10, PTBP1, PTCH1, PTGDS, PTGIS, PTH1R, PTPRD, PTPRF, NECTIN1, RAC2, RAG2, RAN, RAPSN, RBP3, RCN2, OPN1LW, REG1B, RELA, REST, RFC2, RGS1, RHD, RHEB, RHO,
RIT2, RNASE2, BRD2, RNY1, RNY3, ROBO1, ROCK1, RP9, RPL10, RPL29, RPL36A, RPS6KA1, RPS19, RREB1, RXRG, RYR3, S100A10, ACSM3, SATB1, CLEC11A, SCN2A, SCN7A, SCN10A, CCL16, CCL22,
CXCL11, SDC4, SELPLG, SEMA3F, SRSF5, SRSF6, SFTPB, SFTPC, SGCA, ST6GAL1, PMEL, SIX1, SKP2, SLC1A3, SLC3A1, SLC5A5, SLC7A2, SLC9A1, SLC10A2, SLC12A3, SLC14A1, SLC19A1, SLC20A1, SLC20A2, SMARCA4,
SMO, SNRNP70, SOD3, SORD, SORL1, SOS1, SOX4, SOX9, SPINT1, SPR, SPRR2A, AKR1D1, SRY, ITPRID2, ST13, ST14, STAT2, STAT4, STC1, ELOVL4, STIM1, STX1A, SUV39H1, VAMP2, SYT1,
SYT5, ADAM17, TAGLN, TALDO1, TAP1, TAP2, TBX1, TBXA2R, TCF4, TCF19, TRD, CRIPTO3, TDO2, TERF1, TGFA, TGFB2, TGFB3, TGFBI, TGFBR1, TGFBR2, THBD, THBS4, THRA, THRB, KLF10,
TIE1, TJP1, TLE1, TLE3, TLR5, TNFAIP3, TPM4, CRISP2, TRPC3, TSC1, TSHR, TST, TTC4, TNFSF4, UBE2V1, UCN, UGCG, UPP1, UPK2, USF1, KDM6A, VASP, VEGFB, VHL, EZR,
VIP, VPREB1, LAT2, NSD2, WNT2, WNT5A, WNT6, WNT7A, XBP1P1, XK, XPC, XRCC1, YES1, SF1, ZNF236, PXDN, TUBA1A, PAX8, FZD5, SCG2, SLMAP, DDX39B, NTT, FZD3, STAM,
ECB2, AAAS, HBHR, AKAP1, UBL4A, TKTL1, AXIN1, BRAP, TAGLN2, EEA1, EIF2S3, CUL1, IRS4, ELP1, CST7, LGR5, MAPKAPK5, MADD, STC2, ABCB11, NCOA1, DYNLL1, VAMP4, DGAT1, HRK,
TNFSF14, FADD, SIGLEC5, TNFRSF11A, TNFRSF10B, SUCLA2, TRIM24, DPM1, NRP1, CCN5, CCN4, ASAP2, SPHK1, FUBP1, EIF2S2, TRPA1, CH25H, RPL14, GPRC5A, SLC7A7, MTA1, SLC16A4, SLC16A3, ARHGEF1, PDCD5,
HGS, PCSK7, ARHGEF2, HACD1, PTTG1, NOG, MFHAS1, STK17B, PIWIL1, B4GALT5, SLIT2, LONP1, CIAO1, CD101, CYP7B1, NCR1, MAP4K4, HOMER1, FHL5, PCYT1B, CHST3, ROCK2, NAPSA, MAPK8IP1, ADAMTS4,
ADAMTS1, GAL3ST1, BAG3, EI24, CIRSR, CCL4L2, H6PD, PRDX6, IKBKE, SOCS5, LPIN2, SEMA3E, SART3, HDAC9, RASSF2, PIEZO1, IP6K1, GIT2, TBC1D4, NUAK1, RNF10, MFN2, MVP, TNFSF15, CCS,
CASP8AP2, HDAC6, BCL2L11, INSL5, CHAF1A, PARP2, MAMLD1, GJC1, ABCC5, NR1H3, IL18BP, PTPRU, HIPK3, RASGRP1, LRPPRC, MBNL2, WASF2, NUTF2, DDX39A, GDF11, MRPS31, RABEPK, ABCC4, CDK2AP2, STUB1,
SIGMAR1, LANCL1, TNIP1, LAMC3, TFG, MICU1, CITED2, CORO2B, PEMT, CPQ, RAPGEF3, RBM14, LYPLA1, C1D, VAV3, TOMM40, TIMM44, CAP1, CARM1, SEMA4D, FBLN5, CIB2, DEAF1, UBD, SLC35A1,
CCT4, GNLY, SLCO1B1, SH2B2, IVNS1ABP, POSTN, CELF1, TNFSF13B, MASP2, GIPC1, TRAF3IP2, DHS, NEK6, SEPTIN9, WASF3, PGRMC1, USP19, MRPS30, MALT1, MMP24, CPSF4, PAPOLA, SUB1, RALBP1, PRSS21,
BTG3, PDIA5, ERP29, EBNA1BP2, METAP2, IMMT, SLC27A2, KIF2C, LIAS, RAPGEF4, ESM1, NUP42, RPP14, PTPRT, FAF1, SLC7A9, SLC2A6, MAP4K5, IRAK3, AKAP13, PTGDR2, DUSP12, KLF12, SLCO2B1, PARK7,
RBPJL, STK38, PHB2, ACOT7, TUSC2, MRAS, PUF60, VASH1, AAK1, ANKRD26, NLRP1, INPP5F, CARD8, SACM1L, KLRK1, MSRB2, TPX2, PDCD11, UNC13A, MYO16, NFASC, KDM6B, PASK, ATG4B, TBC1D1,
NBEAL2, FBXO28, PLCB1, PHLPP1, MCF2L, CUX2, ZNF629, SIRT4, TARDBP, ABCB10, NPTXR, TRAM1, BRD4, NNT, RBFOX2, ELP5, SH3BP1, RAB38, TMEM245, PANX1, ZNF318, GCA, TAFA5, ARIH1, TPSG1,
BACE2, PART1, TPGS2, KANK2, TIPARP, CHMP2B, SNED1, GORASP2, TKFC, ACOT11, LRIT1, PHGDH, FBXO25, FBXO8, ANKRD2, GAPDHS, GREM1, ATP2C1, LAT, SND1, FOXP1, TAF5L, CACYBP, NAAA, GLS2,
HCAR1, GPR162, PDCD4, RPS6KA6, MAT2B, TOR2A, SLCO1B3, IGHD1-7, DLL1, TRBV7-8, REM1, DEXI, LAMTOR2, OSTM1, FLVCR1, DBNL, STXBP6, CNIH4, DROSHA, TRPM5, ICOS, NPC1L1, GPSM2, EEF2K, NME7,
SEC61A1, GPR132, NENF, DSE, PADI1, CERS2, NRBP1, SH3KBP1, ERVW-1, NT5C, PIK3R4, MBL3P, ASAP1, AK3, F11R, TMED7, TVP23B, TFB1M, METTL9, RMDN1, INSIG2, GLRX5, MZB1, NT5C3A, CLEC1B,
DACT1, DCDC2, HSD17B7, SIRT7, RAB14, GDE1, PIAS4, TRIM33, NBAS, ATP6V1H, SF3B6, RASD1, MPC1, ZFR, EMCN, MAP3K20, IL17D, HDL3, IL20RA, SLCO1C1, FAM3B, H2BC12L, TREM1, SIAE, YIPF1,
MOV10L1, SMOX, APBB1IP, ROBO4, DDIT4, EPB41L4B, ARL15, FEV, FBLIM1, CNNM2, DYM, VPS13C, NCAPG2, CASZ1, TUG1, MARCHF1, MOCOS, MTPAP, MSTO1, RMDN3, RHOT1, FBXW7, GIMAP5, HEMGN, PLXNA3,
MIOX, RNPC3, ITLN1, FERMT1, SYBU, ENAH, USE1, ACOT13, GSDMB, GPRC5C, ZC4H2, LANCL2, NSFL1C, MYDGF, PCDHGA4, ZNF253, CYP26B1, ASAH2, CLDND1, SUCNR1, SPHK2, NMUR2, ENY2, CHPT1, ADAMTS9,
AKR1B10, COQ9, PCBP4, KMT5AP1, GOPC, PELI1, ADAMTSL3, GJD2, AS3MT, AHRR, SEMA6A, CFAP97, RNF213, MARK4, ZNF410, NEUROD4, PCTP, OPRPN, ARHGAP22, GER, SCPEP1, SLC25A19, ELOVL5, NIF3L1, GAS5,
PROK2, THADA, UBE2O, PCIF1, DMRTA1, PRDM16, TSPYL2, LHPP, TNMD, STRA6, ABCG5, FBRS, IKZF5, GORASP1, PDIA2, WDR13, MFSD1, GNPNAT1, AGXT2, RTN4R, WNK1, UBE2Z, CYP4F12, ASPSCR1, MBOAT7,
FSD1, PAGR1, NAA16, NLRX1, SHCBP1, VASH2, BICC1, ASRGL1, MOGAT2, SCUBE1, CDK5RAP3, FLAD1, PDGFD, COASY, ZNF436, KCNH6, SLC38A1, TSC22D4, MAP1LC3B, MED25, ELOVL3, SESN2, CRISPLD2, KCNK16, SETDB2,
FSD1L, MIXL1, MAGT1, TKTL2, SLC41A2, ASCC2, NLRC5, SYVN1, HOPX, ZGPAT, KISS1R, SPZ1, ATP5MK, HAVCR2, ORAI1, PLXDC2, KRT90P, GALP, UCN2, KNSTRN, BMF, PYGO2, RFT1, TIMD4, ARRDC4,
CTBP1-DT, MTG1, NAF1, SLC38A5, TP53INP1, IL17F, SLC46A1, AZIN2, TMEM54, TXNRD3, CYGB, MYSM1, C1QTNF7, MARCHF3, GPR146, SLC5A11, RMI2, ABHD15, SNAP47, LRG1, ARAP1, TADA1, THEM4, DCD, RLN3,
MSS51, CYP2R1, DEGS2, CEP20, MSI2, OSCAR, TSACC, WDR36, TAAR1, KLF14, FUNDC1, UPRT, HT, SIRPA, CACUL1, PIWIL4, SERPINA12, WIPF2, CILP2, ZNF569, PDIK1L, SIK1, ERFE, RMDN2, UPP2,
KLB, PPM1K, SLC2A12, AMOT, MIR124-1HG, SPRED1, MARCHF10, SGMS2, NLRP6, PTCRA, ARID2, PAOX, PRSS55, NRK, LRRC55, FOLH1B, RANP1, PHACTR1, HOXA11-AS, FNDC5, ANGPTL5, CNIH2, TCERG1L, NEGR1, HS6ST3,
NEAT1, HECTD4, KSR2, CHAMP1, ZNF763, RSPO1, BPIFA4P, MMAB, TMEM119, BRINP3, ARMH1, GADL1, TSPAN33, VWA2, NANOS3, CYCSP51, SOX2-OT, GPR142, ZACN, SLCO4C1, TICAM2, LINC-PINT, PEDS1, PEDS1-UBE2V1, SERPINA13P,
LINC01550, CCL4L1, LIN28B, C1QL3, HES3, SMIM10L2A, GTF2H5, MIRLET7G, MIR107, MIR134, MIR142, MIR148A, MIR150, MIR152, MIR181C, MIR182, MIR185, MIR190A, MIR200A, MIR205, MIR211, MIR214, MIR216A, MIR221, MIR222,
MIR23A, MIR23B, MIR296, MIR29C, MIR30A, MIR30E, MIR31, MIR320A, MIR96, MIR98, MIR99A, RNASEK, CDNF, MIR330, MIR338, PLF, TRIM72, MIR377, MIR424, MIR429, MIR449A, MIR433, HNP1, MIR409, MIR497,
NPS, DELYQ11, HYCC1, ECSCR, SMIM10L2B, SFTPA1, H3P37, MIR579, MIR615, MIR618, INS-IGF2, POTEF, OPN1MW2, PSS, MIR675, HOTAIR, SOD2-OT1, KIF28P, IBD20, H3C9P, C4B_2, TMED7-TICAM2, AAA1, MIR466, ARAP1-AS2,
OCLN, VIM-AS1, RBM14-RBM4, KLRC4-KLRK1, ERVK-20, DNM3OS, ARAP1-AS1, OPN1MW3, LINC01150, EMSLR, TRPM2-AS, MIR6835, LOC102724334, LOC102724560, TP53COR1, SKAP1-AS2, CERNA3, CST12P, ERVK-32, LOC110806263, LOC111674464, LINC02605, LOC113664106, H3P8, H3P28,
H3P42
